Disease: muscular dystrophy-dystroglycanopathy (congenital with brain and eye anomalies), type A, 7
Species: Homo sapiens
Database: GenCC gene-disease validity submissions
Identifier: MONDO:0013835

Genes (1):
- CRPPA (CDP-L-ribitol pyrophosphorylase A): strong (autosomal recessive, Genomics England PanelApp); strong (autosomal recessive, Labcorp Genetics (formerly Invitae)) PMID:22522420 PMID:22522421; definitive (autosomal recessive, G2P) PMID:7604843 PMID:9492098
